embryonic skeletal joint development
Homo sapiens, miEAA, miRPathDB GO Biological process mature

microRNAs (2):
- hsa-miR-200c-3p
- hsa-miR-5003-5p
